Organism: Homo sapiens
Source: Enrichr library PFOCR Pathways 2023
Set type: genes read from a pathway figure of a published paper
Resource: https://pfocr.wikipathways.org/

Genes (11):
NF2, MST1, VGLL4, SAV1, STK25, FAT4, TAFAZZIN, LATS2, LATS1, AMOTL1, FRMD6

Set: PMC7407108 F1
Study: PMC7407108
